Organism: Mus musculus
Source: UniBind robust binding sites (part 2 of 4)
Method: ChIP-seq peaks with a well-placed motif match, within 1000 bases of a transcription start site; from most of the collection's experiments

Genes with a site, most supported first, continued:
Bola1, ENSMUSG00000064796, Terc, Nudt17, Gphr, Gja5, Chd1l, Gm43075, Notch2, Gdap2, Wdr3, Atp1a1, Vangl1, ENSMUSG00000089916, Csde1, Nras, Dennd2c, Bcas2, Trim33, Slc16a1, Mov10, St7l, Capza1, Ddx20, Wdr77,
Atp5pb, Gm42890, Rbm15, Ampd2, Atxn7l2, Sars1, Prpf38b, Prmt6, ENSMUSG00000105509, Extl2, Slc30a7, Rtca, Slc72a1, Ptbp2, Cnn3, F3, Gm43823, Gclm, Usp53, Sec24d, Snora24, ENSMUSG00000104960, Ugt8a, Camk2d, Ank2,
Ap1ar, Gm43653, Gar1, Sec24b, Cyp2u1, ENSMUSG00000097761, Ints12, Gstcd, Ppa2, Gm43254, Cisd2, Ube2d3, 4930539J05Rik, H2az1, ENSMUSG00000105676, Trmt10a, Mttp, Metap1, Eif4e, Rap1gds1, Pdlim5, Pkn2, 9530052C20Rik, Gm43646, Lmo4,
Selenof, Hs2st1, Odf2l, Znhit6, Ccn1, ENSMUSG00000097183, 2410004B18Rik, Syde2, Spata1, Gng5, Fubp1, Dnajb4, ENSMUSG00000106024, Msh4, Rabggtb, ENSMUSG00000065463, Gm43400, Cryz, Tyw3, Negr1, ENSMUSG00000085084, Zranb2, ENSMUSG00000105834, Srsf11, Lrrc40,
Gm43362, Bpnt2, Asph, ENSMUSG00000092724, Plekhf2, Ccne2, Pdp1, 1700123M08Rik, Tmem64, Osgin2, Wwp1, Ttpa, Nkain3, Coq3, Fbxl4, Mms22l, Ufl1, Fut9, Bach2, Mdn1, Pm20d2, Pnrc1, Cnr1, Rars2, Orc3,
Slc35a1, Zfp292, Aco1, Tzmp1, Topors, Dnaja1, Mir207, Smu1, Bag1, Chmp5, Nfx1, Ubap2, Kif24, Nudt2, Sigmar1, Stoml2, Atosb, Unc13b, Rusc2, Ccdc107, Rmrp, Reck, Rnf38, Zcchc7, Fbxo10,
Frmpd1, Shb, Tdrd7, Ncbp1, Tstd2, Anp32b, Tbc1d2, Alg2, Sec61b, Tex10, Msantd3, Tmeff1, Nipsnap3b, Abca1, Slc44a1, Fsd1l, Rad23b, Elp1, Abitram, Tmem245, Epb41l4b, ENSMUSG00000085654, Pakap, Ecpas, Susd1,
Ptbp3, ENSMUSG00000046145, Snx30, Slc31a2, Alad, Tmem268, Cdk5rap2, Tle1, C630043F03Rik, Rasef, ENSMUSG00000085034, Nfib, Psip1, Ccdc171, Bnc2, Cntln, Gm49890, Mtap, Cdkn2a, Elavl2, Tusc1, Hook1, 9530080O11Rik, Usp1, Dock7,
Atg4c, Pgm1, E130102H24Rik, Ak4, Dnajc6, Sgip1, Mier1, Slc35d1, Usp24, Dhcr24, Ttc4, Lrrc42, Ift25, Tut4, Zfyve9, Btf3l4, Kti12, Rnf11, Faf1, Elavl4, Bend5, Cmpk1, Gm24045, Atpaf1, Mknk1,
Prdx1, Zswim5, Rnf220, Eri3, B4galt2, Gm12841, Atp6v0b, Ipo13, Slc2a1, Ybx1, Gm37817, Ccdc30, Foxj3, Ctps1, Nfyc, Rlf, Mycl, Trit1, Mycbp, Rragc, Gm12905, Pou3f1, ENSMUSG00000098760, Sf3a3, Maneal,
Mrps15, Lsm10, Thrap3, Adprs, Ago3, Psmb2, AU040320, Ncdn, Sfpq, Zmym1, Gjb3, Khdrbs1, Nkain1, Srsf4, Ythdf2, Taf12, Snora73a, Snhg3, Atp5if1, Gm12999, Rpa2, Ppp1r8, Stx12, Gm13033, Ahdc1,
Tmem222, Nudc, Pigv, Arid1a, Hmgn2, Cep85, Cnksr1, Zfp593, Pdik1l, Maco1, Rsrp1, Clic4, Srrm1, Rcan3, Srsf10, Zfp46, Hnrnpr, ENSMUSG00000066178, Ephb2, Zbtb40, Cdc42, Hspg2, Alpl, Hp1bp3, ENSMUSG00000078519,
Ddost, Capzb, Arhgef10l, Rcc2, Szrd1, Fbxo42, ENSMUSG00000048406, Ddi2, Dnajc16, Kazn, Prdm2, Camta1, Dnajc11, Klhl21, Gm9768, Espn, Acot7, Rpl22, Kcnab2, Nphp4, A430005L14Rik, Dffb, Cep104, Lrrc47, Ttc34,
Pank4, Pex10, Gnb1, Nadk, Cdk11b, Gm16023, Fndc10, Ssu72, Atad3a, Atad3aos, Mrpl20, Dvl1, Ints11, Cptp, Sdf4, B3galt6, Plekhn1, Noc2l, Cdk6, Pex1, Rbm48, Krit1, Ankib1, Akap9, Cyp51,
Steap2, Steap1, Dbf4, Slc25a40, Abcb1b, Gm5106, Abcb4, Crot, ENSMUSG00000099209, Gm37153, Dmtf1, Sema3c, Gnai1, Phtf2, Tmem60, Ptpn12, Napepld, Psmc2, Dnajc2, Orc5, 6030443J06Rik, 5031425E22Rik, Kmt2e, Gm43566, ENSMUSG00000105987,
Pus7, Snhg26, Klhl7, Nup42, Gbx1, Abcf2, Prkag2, 2900005J15Rik, Galnt11, ENSMUSG00000054116, 1700096K18Rik, Actr3b, Paxip1, Insig1, Cnpy1, Rbm33, Rnf32, Lmbr1, ENSMUSG00000097561, Ube3c, Tmem214, Agbl5, Ost4, Preb, Slc5a6,
Atraid, Cad, Ppm1g, Fndc4, Rbks, Babam2, Fosl2, Ppp1cb, Gm43312, Yes1, ENSMUSG00000107277, Gm43852, Pisd, Ywhah, Ctbp1, Fam53a, ENSMUSG00000097271, Nsd2, Nelfa, Nat8l, Poln, Haus3, Mxd4, Zfyve28, Cfap99,
Rnf4, Fam193a, Slc75a1, Nop14, Grk4, Htt, Tada2b, Cfap184, Tbc1d14, D5Ertd579e, Evc2, Zbtb49, Lyar, Zfp518b, Gm42555, Tapt1, Gm42984, Qdpr, Lap3, Fam184b, 9630001P10Rik, Lcorl, ENSMUSG00000105459, Dhx15, 9230114K14Rik,
Sepsecs, Smim20, Rbpj, Stim2, Pgm2, Tbc1d1, Rfc1, Lias, Rpl9, Smim14, Gm43552, ENSMUSG00000107195, Ube2k, Pds5a, N4bp2, ENSMUSG00000106978, Apbb2, Uchl1, Uchl1os, Shisa3, ENSMUSG00000106947, Guf1, ENSMUSG00000107291, Nfxl1, Ociad1,
Dcun1d4, Snora26, Dancr, Gm43416, Rasl11b, Kit, Srd5a3, Tmem165, Clock, Gm7467, Cracd, ENSMUSG00000103529, Aasdh, Ppat, Paics, Srp72, Rest, Polr2b, Noa1, Igfbp7, Uba6, Utp3, Rufy3, Mob1b, Adamts3,
Cox18, Ankrd17, Gm9958, G3bp2, Uso1, Sdad1, Nup54, Shroom3, Septin11, Gm43173, 2010109A12Rik, Ccni, Cnot6l, Bmp2k, Gm9484, Hnrnpd, Hnrnpdl, Sec31a, 5430416N02Rik, ENSMUSG00000098711, ENSMUSG00000098793, Gm42690, Coq2, Abraxas1, Gm43514,
Wdfy3, ENSMUSG00000106492, Thoc2l, Lrrc8b, Zfp326, ENSMUSG00000099061, Gm29464, Zfp644, Gm28039, Hfm1, Tgfbr3, Btbd8, Glmn, Rpap2, Gm43592, Rpl5, Dipk1a, Ccdc18, Tmed5, Pcgf3, Idua, Gtpbp6, Chfr, Ankle2, ENSMUSG00000104970,
Pgam5, Pole, Pxmp2, Galnt9, Ep400, Gm15559, Pus1, Ttc28, Pitpnb, ENSMUSG00000099219, Gm27680, Srrd, Hps4, Coro1c, Ung, Kctd10, Ube3b, Gm57857, 2210016L21Rik, Sppl3, Mlec, Cabp1, Rnf10, Coq5, Triap1,
Gatc, Rplp0, Gcn1, Rfc5, ENSMUSG00000086075, Hrk, Spring1, Rnft2, Rbm19, Ddx54, Rita1, Ptpn11, Naa25, Tmem116, Erp29, Acad10, Brap, Atxn2, Cux2, Ppp1cc, Vps29, Rad9b, Fam216a, Gpn3, Arpc3,
Atp2a2, Ift81, P2rx4, Camkk2, Gm43684, Anapc5, Kdm2b, Tmem120b, Cfap251, Bcl7a, ENSMUSG00000087336, Mlxip, Gm15747, Diablo, Vps33a, Ogfod2, ENSMUSG00000085433, Kmt5a, Snrnp35, Tmed2, Ddx55, Gtf2h3, Eif2b1, Ccdc92, Zfp664,
Ncor2, Ubc, Gm10382, Dhx37, Bri3bp, Aacs, Glt1d1, Fzd10os, Fzd10, Stx2, Sfswap, ENSMUSG00000104873, Psph, Cct6a, Nupr2, Vkorc1l1, Tpst1, Kctd7, Rabgef1, Tmem248, Gm6598, Auts2, Gtf2i, Tmem270, Abhd11,
Gm43372, Tbl2, Bcl7b, Baz1b, Fzd9, Fkbp6, Pom121, Rhbdd2, Por, Ywhag, Polr2j, Orai2, Sh2b2, Plod3, Znhit1, Srrt, Pop7, 9130604C24Rik, ENSMUSG00000106237, Mepce, Zcwpw1, Zfp113, Gpc2, Stag3, Gm43720,
Zfp157, Fam20c, Pdgfa, Dnaaf5, ENSMUSG00000086873, Get4, Adap1, Gpr146, Chlsn, Mafk, Eif3b, Chst12, Lfng, Gm43703, Iqce, Sdk1, Foxk1, Wipi2, Fbxl18, Actb, Fscn1, Rnf216, Spdye4b, Rbak, Zfp12,
Ints15, Gm42501, Kdelr2, Gm20635, Daglb, Usp42, Eif2ak1, Aimp2, ENSMUSG00000079109, Lmtk2, Nptx2, Pdap1, Bud31, Zfp655, Cdk8, Rpl21, Gtf3a, Polr1d, Pomp, Mtus2, Ubl3, Gm15408, Uspl1, Mm2pr, Hsph1,
Brca2, Pds5b, ENSMUSG00000097321, Casd1, Slc25a13, Asns, Mios, Coxfa4, Tmem106b, Tmem168, Capza2, Ing3, Fam3c, Pot1a, ENSMUSG00000043340, Gm42547, Zfp800, Snd1, Impdh1, Hilpda, Tnpo3, Smo, Ahcyl2, Nrf1, Cep41,
Slc35b4, Akr1b1, Wdr91, Cnot4, Nup205, Stmp1, Mtpn, Trim24, Zc3hav1l, Fmc1, Luc7l2, Hipk2, Parp12, 4930599N23Rik, Slc37a3, Mkrn1, Gm10244, Dennd2a, Ndufb2, Gm16272, Braf, Mrps33, Tmem178b, Gm26833, Agk,
Ssbp1, Casp2, Tpk1, Cul1, ENSMUSG00000052241, Ezh2, Pdia4, Zfp398, Zfp777, ENSMUSG00000092928, Zfp746, Krabd3, Gm16630, Repin1, Gm44965, AI854703, Malsu1, Pals2, Spmip4, Mir148a, Hibadh, Znrf2, Ggct, Gars1, Adcyap1r1,
Avl9, Kbtbd2, ENSMUSG00000108080, Nt5c3, Vmn1r4, Pyurf, Abcg2, Snca, Atoh1, Smarcad1, Prdm5, ENSMUSG00000085689, Mad2l1, Gadd45a, E230016M11Rik, Serbp1, Rpia, Eif2ak3, Rmnd5a, Chmp3, ENSMUSG00000107406, Kdm3a, Immt, Gm44771, Polr1a,
Ptcd3, Mat2a, Particl, Kcmf1, Pole4, Mogs, Mthfd2, Gm43890, Tet3, Vax2os, Nagk, Paip2b, Zfp638, Exoc6b, Sfxn5, Smyd5, Cct7, Pradc1, Egr4, Alms1, Tprkb, Nat8f1, Timcc, Snrpg, C87436,
Gmcl1, Gm44036, Gfpt1, Antxr1, Gm44414, Aplf, E230015B07Rik, Isy1, Cnbp, ENSMUSG00000107798, Copg1, Rpn1, ENSMUSG00000108010, Eefsec, ENSMUSG00000107561, Ruvbl1, Sec61a1, Gm44430, Mgll, ENSMUSG00000097730, Mcm2, Chchd6, Txnrd3, Zxdc, Klf15,
Nup210, Tmem43, Chchd4, Slc6a6, Mrps25, Rbsn, Adamts9, ENSMUSG00000045095, Slc25a26, Lrig1, Kbtbd8, ENSMUSG00000085413, Suclg2, Tafa4, Tmf1, Mitf, Gpr27, Shq1, Ppp4r2, Pdzrn3, Trnt1, Sumf1, Rad18, Thumpd3, Gm43868,
Setd5, Gt(ROSA)26Sor, Brpf1, Gm43935, Ogg1, Gm15492, Jagn1, Creld1, Vhl, Irak2, Tatdn2, Sec13, Raf1, ENSMUSG00000107994, Rpl32, Snora7a, Tmcc1, Washc2, 9530062K07Rik, Marchf8, Gm44957, Zfp239, Hnrnpf, ENSMUSG00000042087, Gm43863,
Adipor2, Fbxl14, Erc1, Rad52, ENSMUSG00000097831, Wnk1, Kdm5a, Cecr2, Grcc10, Rnu7, Spsb2, P3h3, Cops7a, ENSMUSG00000065765, Zfp384, Nop2, Tigar, Parp11, Cracr2a, Foxm1, Rhno1, Itfg2, Fkbp4, Gm10069, Gabarapl1,
ENSMUSG00000097675, Lrp6, Crebl2, Gpr19, 2810454H06Rik, Lockd, Hebp1, Atf7ip, Gm44140, H4c16, Gm43969, Rerg, Strap, Aebp2, Pyroxd1, Recql, Golt1b, Ldhb, Cmas, C2cd5, Caprin2, Sinhcaf, ENSMUSG00000085355, Leng1, Gm15929,
Tsen34, Mboat7, Rps9, Ttyh1, Leng8, D030047H15Rik, Ppp1r12c, Ppp6r1, Gm44878, Kmt5c, Rpl28, Ube2s, Zfp524, Gm44973, Ccdc106, Gm15510, Epn1, Zfp787, Gm45841, Gm36371, Zfp667, Zfp28, Zscan18, ENSMUSG00000109594, Rps5,
Zbtb45, Trim28, Chmp2a, Lig1, Zswim9, Selenow, Napa, Bbc3, Sae1, Zc3h4, Arhgap35, Strn4, Fkrp, Irf2bp1, Six5, Fbxo46, Qpctl, Snrpd2, Opa3, Polr1g, Smg9, Zfp428, Rps19, ENSMUSG00000108523, Dedd2,
Zfp526, Gsk3a, Cic, Bckdha, Exosc5, Hnrnpul1, Egln2, Snrpa, Actmap, Ltbp4, Akt2, Fbl, ENSMUSG00000109015, Eid2, Eid2b, Timm50, Supt5, Rps16, ENSMUSG00000077711, Gm44702, Actn4, Yif1b, Zfp74, ENSMUSG00000063623, Zfp568,
Zfp82, Zfp382, Zfp146, Gm5113, Nfkbid, Tmem147, Tmem147os, ENSMUSG00000097750, Scn1b, Gramd1a, Uba2, Pdcd2l, Kctd15, Cebpg, ENSMUSG00000108333, Lrp3, Zfp507, E130304I02Rik, Uri1, Ccne1, A230077H06Rik, 2610021A01Rik, 1700028J19Rik, 2410002F23Rik, Gm28496,
Josd2, Emc10, Garin5a, Pold1, Atf5, ENSMUSG00000074141, Nup62, Akt1s1, Tbc1d17, Mir707, Scaf1, Snord35b, Pih1d1, Aldh16a1, Trpm4, Snrnp70, Gys1, Ruvbl2, Nomo1, Gtf2h1, Hps5, Tsg101, Tmem86a, Gm45474, Zdhhc13,
Gabrb3, Ube3a, Chrna7, Otud7a, 4930554H23Rik, Klf13, Mtmr10, Gm45212, Mphosph10, Mcee, Nsmce3, Tjp1, Tars3, Tm2d3, Pcsk6, Gm20684, Snrpa1, Selenos, Gm45081, Chsy1, Mef2a, Synm, Gm45102, 4833412C05Rik, Igf1r,
Gm44686, Chaserr, Fam174b, ENSMUSG00000091890, Det1, ENSMUSG00000108791, Fanci, Polg, ENSMUSG00000108599, Idh2, Sema4b, Cib1, Gdpgp1, Prc1, Rccd1, Blm, Wdr73, Sec11a, Cpeb1, 3110040N11Rik, Gm45845, Gm45016, Btbd1, Mex3b, ENSMUSG00000109383,
Mesd, Gm49493, Abhd17c, Tmem135, Gm44995, Fzd4, Picalm, 2310010J17Rik, Crebzf, Tmem126a, Gm44907, Ankrd42, Gm37008, Nars2, C230038L03Rik, Usp35, Kctd21, Ndufc2, Clns1a, Rsf1os2, Pak1, Tsku, Thap12, ENSMUSG00000086477, Dgat2,
Arrb1, Rnf169, Lipt2, Coa4, Mrpl48, Rab6a, Fchsd2, Arap1, ENSMUSG00000110239, Lamtor1, Tomt, Pgap2, Rhog, Fhip1b, Gm45885, Cavin3, Gm45667, Apbb1, Rrp8, Ilk, Syt9, Rpl27a, Snora3, Akip1, Tmem9b,
4930431P19Rik, Ipo7, Wee1, Sbf2, Rnf141, Zbed5-ps, Mical2, Pde3b, 4933406I18Rik, 1110004F10Rik, ENSMUSG00000087621, Nucb2, Smg1, 4930583K01Rik, Knop1, Iqck, Thumpd1, Lyrm1, Dcun1d3, Eef2k, ENSMUSG00000053081, Usp31, Scnn1g, Cog7, Gm44987,
Gga2, Rbbp6, ENSMUSG00000108452, Zkscan2, Il4ra, Xpo6, Rabep2, Atxn2l, Sgf29, 2510046G10Rik, Ppp4c, Aldoa, Kctd13, Prrt2, Maz, Zfp553, Zfp771, Dctpp1, Sephs2, Gm44729, Zfp768, Zfp688, Srcap, 1700008J07Rik, Bcl7c,
Mir762, Fbxl19, Stx4a, Gm21974, Vkorc1, Bckdk, Prss36, Fus, Armc5, Zfp696, Tial1, Gm32816, Bag3, Gm44674, Mcmbp, Wdr11, Ate1, Tacc2, Plekha1, ENSMUSG00000086108, Acadsb, Ikzf5, Zranb1, Edrf1, Glrx3,
Stk32c, Lrrc27, Gm45328, Pwwp2b, Zfp511, Tubgcp2, Bet1l, Ric8a, Pgghg, Ptdss2, Rassf7, Mir210, Phrf1, Tmem80, Deaf1, Slc25a22, Rplp2, Tspan4, Chid1, Ap2a2, Mob2, Ctsd, Ascl2, Kcnq1ot1, Nap1l4,
Ppfia1, Fadd, Fgf15, Ccnd1, Insr, Trappc5, Gm45231, Ctxn1, Arglu1, Mir7654, Irs2, Ing1, Ankrd10, Mir7238, Arhgef7, Atp11a, Cul4a, Pcid2, Cdc16, Upf3a, Coprs, Dlgap2, Cln8, Mcph1, Agpat5,
Gm10060, Gm21769, 6820431F20Rik, Atp7b, Alg11, Ckap2, Slc25a15, 1810012K16Rik, Smim19, Slc20a2, Kat6a, Golga7, Gm45412, Sfrp1, Tacc1, Letm2, ENSMUSG00000043794, Nsd3, Ddhd2, Gm17484, Lsm1, Bag4, Pomk, Rnf170, Hook3,
Gm45692, Thap1, Eif4ebp1, Mak16, Ppp2cb, Ubxn8, Gsr, Gtf2e2, ENSMUSG00000049476, Leprotl1, Prag1, Dlc1, Mtus1, Fat1, ENSMUSG00000110409, Ufsp2, Cfap96, Lrp2bp, Ankrd37, Cfap97, Rwdd4a, Trappc11, Ing2, ENSMUSG00000074357, Cdkn2aip,
Wwc2, Spcs3, Sap30, Galnt7, ENSMUSG00000110289, Mfap3l, ENSMUSG00000109930, Clcn3, ENSMUSG00000045746, Palld, Klhl2, Tmem192, Gm45242, Tma16, Ints10, Zfp964, Zfp869, Gmip, Ndufa13, Yjefn3, Gatad2a, ENSMUSG00000079033, Slc25a42, Armc6, Sugp2,
Homer3, Cope, Ddx49, Upf1, Crtc1, Rex1bd, Uba52, Kxd1, Ell, Gm45546, Pgpep1, Lsm4, Jund, ENSMUSG00000080058, Pik3r2, ENSMUSG00000100691, Arrdc2, Rpl18a, Use1, Nr2f6, Ankle1, Pgls, Colgalt1, Unc13a, Zfp882,
Tpm4, Rab8a, Gm16091, Ap1m1, Klf2, Eps15l1, Gm45779, Cherp, Slc35e1, ENSMUSG00000097000, Med26, Large1, Slc10a7, Rbmxl1, Zfp827, Smad1, Otud4, Anapc10, Abce1, Gab1, ENSMUSG00000109587, Usp38, Noazfp, Scoc, Pkn1,
Ddx39a, Brme1, Cc2d1a, Gm37352, Mri1, Cacna1a, Ier2, Nfix, Farsa, Syce2, Rnaseh2a, Prdx2, Thsd8, Junb, Tnpo2, Dhps, Wdr83, Wdr83os, Vps35, Orc6, 4921524J17Rik, 1700051O22Rik, Dnaja2, Neto2, Mir8109,
Siah1a, ENSMUSG00000074178, Cbln1, Gm2694, Heatr3, ENSMUSG00000055968, Mir7071, Tent4b, Gm6658, Crnde, Gnao1, Gm30606, Bbs2, Mt2, Gm45774, Mt1, Nup93, Herpud1, Gm15890, Psme3ip1, Rspry1, Ciapin1, Coq9, Kifc3, Mmp15,
Cfap20, Setd6, Pdp2, Cbfb, B3gnt9, Matcap1, ENSMUSG00000110611, Ctcf, Nfatc3, Slc7a6, Slc7a6os, Prmt7, Smpd3, Zfp90, Utp4, Derpc, Sntb2, Vps4a, Gm16208, Pdf, Cog8, Nip7, Nob1, Psmd7, Ist1,
Ap1g1, Vac14, Mtss2, Ddx19a, ENSMUSG00000084808, Zfp1, Kars1, Terf2ip, Wwox, Cdyl2, Gan, Plcg2, Usp10, ENSMUSG00000092329, 6430548M08Rik, Gse1, Fbxo31, Map1lc3b, Klhdc4, ENSMUSG00000077421, Slc7a5, ENSMUSG00000074052, Banp, Gm27011, Zc3h18,
Piezo1, Aprt, Ankrd11, 2810013P06Rik, Spire2, Tcf25, Afg3l1, Rhou, Rab4a, Ccsap, Abcb10, 2310022B05Rik, Trim67, Fsaf1, Gnpat, Sprtn, Exoc8, Tsnax, Sipa1l2, Coa6, Irf2bp2, Gm26397, Tomm20, Itgb1, Kbtbd3,
Aasdhppt, Dcun1d5, Dync2h1, Tmem123, Birc2, Yap1, Gm45494, Cfap300, Mtmr2, Mre11a, Ankrd49, Zfp560, ENSMUSG00000110910, Pin1, Shfl, Ppan, Eif3g, Dnmt1, S1pr2, Mir1900, Gm47079, Fdx2, Gm49373, Raver1, ENSMUSG00000086016,
ENSMUSG00000111497, Keap1, Kri1, Tmed1, Carm1, Yipf2, Timm29, Smarca4, Kank2, Swsap1, Ecsit, Anln, Matcap2, Dpy19l1, Gm47772, Herpud2, Gm29642, Septin7, B3gat1, Vps26b, Ncapd3, Zbtb44, ENSMUSG00000111673, Prdm10, 4930517E14Rik,
St3gal4, 4930581F22Rik, Srpra, Foxred1, Rpusd4, Sir2l1, Ddx25, Hyls1, Pate2, Stt3a, Gm26787, Ei24, Zfp202, Hspa8, ENSMUSG00000111726, Sorl1, Sc5d, Tbcel, Usp2, Cbl, Hinfp, Dpagt1, Gm48853, H2ax, ENSMUSG00000105072,
Hmbs, Hyou1, ENSMUSG00000111088, Rps25, Trappc4, Ddx6, Pcsk7, Rnf214, Pafah1b2, Sik3, Zpr1, Rexo2, Gm5617, Rbm7, Usp28, Ncam1, Pts, Gm47077, Sdhd, Timm8b, Pih1d2, Nkapd1, Dixdc1, Fdxacb1, Cfap68,
Alg9, Fdx1, Rdx, Poglut3, Cul5, Gm16124, Slc35f2, Idh3a, Ube2q2, Fbxo22, Nrg4, Tmem266, Scaper, Gm7435, Hmg20a, Peak1, Imp3, Prmt2ip, Ppcdc, Scamp5, Cox5a, Cplx3, Clk3, Sema7a, Neo1,
Adpgk, Arih1, Hexa, Tle3, ENSMUSG00000074256, Rplp1, Kif23, Anp32a, Fem1b, ENSMUSG00000094201, 2300009A05Rik, Gm16759, Smad3, Dis3l, Ints14, Hacd3, Dpp8, Igdcc3, Parp16, Kbtbd13, Mtfmt, Pif1, Zfp609, Trip4, Ppib,
Herc1, Aph1c, Gm17098, Rps27l, Ice2, Gtf2a2, Fam81a, Sltm, Polr2m, Rfx7, 4930509E16Rik, Nedd4, Prtg, Ccpg1, Pierce2, Pigb, Pigbos1, Rsl24d1, Myo5a, Mapk6, 4933433G15Rik, Tmod2, Lysmd2, Lrrc1, ENSMUSG00000099094,
Gclc, Cilk1, Mto1, Gm17324, Eef1a1, Senp6, Elovl4, Bckdhb, Gm36278, Ibtk, ENSMUSG00000103715, Snx14, Syncrip, Snhg5, 9330159M07Rik, Gm26611, Tmed3, Morf4l1, Plod2, B430319G15Rik, Dipk2a, U2surp, Gm28424, Pcolce2, Gm16127,
Atr, 1700065D16Rik, Gk5, Atp1b3, Rnf7, Rasa2, Pxylp1, Slc25a36, Nmnat3, Cep70, Gm38327, Nck1, Stag1, Msl2, Cep63, Anapc13, Ryk, Cdv3, Gm37563, Aste1, Nek11, Alas1, Gm33564, Dusp7, Acy1,
Abhd14b, Abhd14a, Gpr62, Rad54l2, Rassf1, Hyal2, Gm9917, Slc38a3, Gm37974, Ip6k1, 4930535L15Rik, Dag1, Gpx1, Usp4, Qrich1, Ndufaf3, ENSMUSG00000092915, ENSMUSG00000103103, Mir191, Wdr6, P4htm, Prkar2a, Celsr3, Gm37714, Plxnb1,
Cdc25a, Map4, Dhx30, Smarcc1, Elp6, Scap, Ptpn23, Nradd, Nbeal2, Lrrfip2, Mlh1, Epm2aip1, Clasp2, Fbxl2, 4930520O04Rik, Crtap, Glb1, Tmppe, Trim71, Cmtm6, Gpd1l, Itga9, Oxsr1, Xylb, Acvr2b,
Wdr48, Gm2449, Gorasp1, Ttc21a, Rpsa, Gm24044, Eif1b, D830035M03Rik, Ctnnb1, Sec22c, Nktr, Zbtb47, ENSMUSG00000097820, Higd1a, ENSMUSG00000111079, Abhd5, 1110059G10Rik, Kif15, Exosc7, Zdhhc3, Tmem158, Ppp2r3d, Rbm3, Rbm3os, Usp9x,
Ddx3x, Kdm6a, Slc25a5, Cul4b, Zdhhc9, Zfp275, Naa10, Irak1, Mir718, Mir5132, Emd, Tbl1x, Zfx, Eif2s3x, Yipf6, Jpx, ENSMUSG00000099189, Timm8a1, Slc25a53, Gm15138, Fam120c, A230072E10Rik, Huwe1, Prdx4, Rbbp7,
Txlng, Hccs, Gm15246, Mrpl15, Tcea1, Rgs20, Atp6v1h, Rb1cc1, ENSMUSG00000090031, Pcmtd1, Adhfe1, Mcmdc2, Tcf24, ENSMUSG00000104025, Eya1, Msc, ENSMUSG00000054493, Rdh10, Stau2, Eloc, D030040B21Rik, Jph1, Gdap1, Mcm3, Tram2,
Gm28287, Rims1, Ogfrl1, Sdhaf4, ENSMUSG00000102495, Col19a1, Adgrb3, Gm9884, Amer3, ENSMUSG00000045815, Arhgef4, Plekhb2, Gm33222, ENSMUSG00000104201, Uggt1, Arid5a, Fam178b, Cox5b, Tmem131, Unc50, Coa5, Cracdl, Lipt1, Mrpl30, Mitd1,
Aff3, Npas2, Tbc1d8, Cnot11, Map4k4, Il1r1, Slc9a2, Pou3f3, ENSMUSG00000060424, Gm20646, Mrps9, AI597479, Uxs1, Tpp2, Ercc5, Tmeff2, Myo1b, Nemp2, Akap19, Ormdl1, Pms1, Gm28778, Hecw2, Gtf3c3, Pgap1,
Ankrd44, Boll, Satb2, ENSMUSG00000087022, Maip1, Tyw5, Spats2l, Kctd18, Clk1, Ndufb3, Hycc2, Cflar, Tmem237, ENSMUSG00000097573, Als2, Gm37737, Sumo1, Ica1l, Nbeal1, Raph1, Pard3b, Eef1b2, Ndufs1, ENSMUSG00000098850, Platr12,
Adam23, Fastkd2, Mdh1b, Ccnyl1, 2810408I11Rik, ENSMUSG00000102140, Fzd5, Idh1, Pikfyve, Unc80, Rpe, Acadl, Lancl1, Erbb4, Fn1, Apol7d, ENSMUSG00000094050, ENSMUSG00000093956, Xrcc5, Marchf4, Igfbp5, Tns1, Pnkd, Ctdsp1, Zfand2b,
Gm28294, Chpf, Tmem198, Inha, Stk11ip, Slc4a3, Rnf228, Sgpp2, ENSMUSG00000104497, Serpine2, Dock10, Col4a4, Col4a3, Krtap28-13, ENSMUSG00000104423, Dner, Mir5126, Trip12, Fbxo36, 2810459M11Rik, Psmd1, B3gnt7, Gm28626, ENSMUSG00000101328, Ptma,
Nppc, Ecel1, Efhd1, Efhd1os, Gigyf2, Ngef, Gm19582, Arl4c, Sh3bp4, Gbx2, LOC102637806, Ube2f, Scly, Erfe, Hes6, Per2, Asb1, Twist2, Ndufa10, Cops9, Gpc1, Dusp28, Mterf4, Gm28535, Farp2,
Stk25, Gm28536, Thap4, Atg4b, D2hgdh, Fam174a, Macir, Gm53038, Cdh20, Rnf152, Gm17634, Tnfrsf11a, Phlpp1, Gm20753, Vps4b, Nifk, Clasp1, Rnu4atac, ENSMUSG00000107722, Inhbb, Ralb, Epb41l5, Tmem177, Dbi, 3110009E18Rik,
Steap3, Insig2, Gm37174, Ccdc93, Slc35f5, Lypd1, Tmem163, Zranb3, R3hdm1, Dars1, Cxcr4, Pfkfb2, Gm29427, Mapkapk2, Rassf5, Rab29, Slc45a3, Gm29103, Slc60a1, Cdk18, Gm29629, Blacat1, Mir135b, Klhdc8a, Dstyk,
Rbbp5, 6030442K20Rik, Nfasc, Lrrn2, Mdm4, Gm29257, Pik3c2b, Plekha6, Etnk2, Sox13, Snrpe, Optc, Btg2, Tmem183a, Kdm5b, Syt2, Gm26783, Ppp1r12b, Ptpn7, Ptprv, Arl8a, Rnpep, Shisa4, Ipo9, Csrp1,
Phlda3, Pkp1, Ascl5, Kif21b, Gm15850, Gpr25, Gm26781, Camsap2, Zfp281, Platr23, ENSMUSG00000097113, Nr5a2, Nek7, Lhx9, 2310009B15Rik, Glrx2, Tpr, Odr4, Hmcn1, Rnf2, ENSMUSG00000103238, Edem3, 2810414N06Rik, Colgalt2, Arpc5,
Smg7, Shcbp1l, Ier5, Stx6, Xpr1, Lhx4, Qsox1, Tdrd5, ENSMUSG00000103705, Axdnd1, Tor3a, Fam20b, ENSMUSG00000049881, Rasal2, Cryzl2, Brinp2, Mrps14, Rabgap1l, Gm22357, Gm50452, Snord80, Snord78, Gm22489, Gm23212, ENSMUSG00000105780,
Cenpl, Dars2, Klhl20, Dnm3, ENSMUSG00000066752, Mettl13, Gorab, Atp1b1, Tiprl, Mpc2, Dcaf6, Mpzl1, Ildr2, Pogk, Uck2, ENSMUSG00000102909, Aldh9a1, ENSMUSG00000095752, Pbx1, Uap1, Gm37748, Uhmk1, 4930500M09Rik, Gm6345, Ndufs2,
B4galt3, Dedd, Alyref2, ENSMUSG00000091993, ENSMUSG00000094668, Dcaf8, Igsf8, Tagln2, Slamf8, Dusp23, Ifi202b, Fmn2, Fh1, Exo1, Pld5, Gm38101, Cep170, Gm26801, Adss2, 4930527J03Rik, Hnrnpu, Kif26b, Gm24405, Smyd3, Tfb2m,
Cnst, Sccpdh, Ahctf1, ENSMUSG00000073486, Stum, Lin9, Mixl1, Acbd3, Sde2, Pycr2, Tmem63a, Srp9, Fbxo28, Capn2, Disp1, Aida, Brox, Taf1a, Dusp10, 1700056E22Rik, Hlx, Mtarc2, C130074G19Rik, Iars2, Gm37785,
Bpnt1, Slc30a10, Gm2061, Tgfb2, Gm29491, Rrp15, ENSMUSG00000097784, D1Pas1, Gm37912, Spata17, Gpatch2, Ptpn14, Prox1, Prox1os, Gm28172, Rps6kc1, Vash2, Flvcr1, ENSMUSG00000097845, Batf3, Atf3, Nenf, Nek2, Gm38037, ENSMUSG00000097416,
Traf5, Gm26879, Rcor3, Kcnh1, Hhat, Sertad4, Gm15867, G0s2, Plxna2, ENSMUSG00000099208, Ppp1r14c, Plekhg1, Akap12, Mtrf1l, Rgs17, Cnksr3, Gm21321, Pcmt1, Nup43, Katna1, Ust, Sash1, Samd5, Stxbp5, ENSMUSG00000112146,
Rab32, Stx11, Plagl1, Phactr2, Adat2, Pex3, Aig1, Hivep2, Adgrg6, ENSMUSG00000111888, Heca, Abracl, Ect2l, Hebp2, Arfgef3, Gm32926, Slc35d3, Map3k5, Mtfr2, Myb, Hbs1l, E030030I06Rik, Slc2a12, Eya4, Slc18b1,
Stx7, Ccn2, Enpp1, Gm9767, Tmem200a, L3mbtl3, Hint3, Ncoa7, Hey2, Rnf217, Gm48045, Calhm6, Dse, Tspyl1, Tspyl4, Nt5dc1, Hs3st5, ENSMUSG00000046463, Tube1, Fam229b, Fyn, Slc60a2b, ENSMUSG00000097890, Slc60a2a, Slc16a10,
ENSMUSG00000111665, Amd1, Mettl24, Wasf1, Cdc40, Gpr6, Zbtb24, Smpd2, Ppil6, Cd164, Armc2, 1700016J18Rik, Foxo3, Afg1l, Snx3, Nr2e1, Sec63, Mtres1, Cd24a, Crybg1, ENSMUSG00000075162, Prdm1, Popdc1, Lin28b, Hace1,
Sim1, Gopc, Gm47580, Slc35f1, Cep85l, Gm47641, Fam184a, Man1a, Gm16998, Tbc1d32, Gja1, Hsf2, 4930467K11Rik, Duxf3, P4ha1, Mcu, ENSMUSG00000071280, Ddit4, Spock2, Chst3, Psap, Slc29a3, Unc5b, Sgpl1, Adamts14,
Pald1, Sar1a, ENSMUSG00000112581, Aifm2, Macroh2a2, Col13a1, Fam241b, Tspan15, Hk1, Hk1os, Vps26a, Kifbp, ENSMUSG00000105203, Stox1, Rufy2, Lrrtm3, Jmjd1c, Nrbf2, Egr2, Rtkn2, Rhobtb1, A930033H14Rik, Gm40685, Cdk1, Ank3,
Slc16a9, Fam13c, Bicc1, Ube2d1, Bcr, Specc1l, Adora2a, Lrrc75b, Gstt2, Mmp11, Gm16220, Zfp280b, Mcm3ap, Ybey, Col18a1, Slx9, Pttg1ip, Pfkl, Dnmt3l, Icosl, Pwp2, Agpat3, ENSMUSG00000112641, Cstb, Gm30400,
Slc1a6, C2cd4c, Hcn2, Plppr3, Med16, ENSMUSG00000095023, Arid3a, Wdr18, Tmem259, Cnn2, Gpx4, Sbno2, Stk11, Cbarp, Efna2, Gamt, Rps15, 2310011J03Rik, Pcsk4, Reep6, Adamtsl5, Plk5, Uqcr11, Onecut3, Atp8b3,
Rexo1, Dot1l, Oaz1, Lingo3, Tmprss9, Lmnb2, Gadd45b, Diras1, Gm16099, Slc39a3, Map2k2, Eef2, Dapk3, ENSMUSG00000053603, Atcay, Cactin, Gipc3, Hmg20b, Mfsd12, Gm48551, Mir1191b, Nfic, Gna11, Tle5, BC025920,
Sirt6, Ankrd24, Gm10778, Zfp873, Gm4924, Tdg, Chst11, Slc41a2, Aldh1l2, Appl2, 1500009L16Rik, Nuak1, Gm47962, Ckap4, Tcp11l2, Polr3b, ENSMUSG00000097309, Ric8b, Prdm4, Ascl4, Rtcb, Syn3, Hsp90b1, ENSMUSG00000092686, Ttc41,
1700113H08Rik, Ascl1, Dram1, Sycp3, Chpt1, Arl1, Gm4925, Gas2l3, Actr6, Bltp3b, Anks1b, Slc25a3, Nedd1, Elk3, Mir7688, Lta4h, Fgd6, Vezt, Gm49628, Ndufa12, Tmcc3, Plxnc1, Socs2, 5730420D15Rik, Mrpl42,
Gm47725, Poc1b, Dusp6, Kitl, Cep290, Tmtc3, Tmtc2, Gm15663, Pawr, Gm23105, Nav3, Zdhhc17, Bbs10, Gm28592, Krr1, Kcnc2, Atxn7l3b, ENSMUSG00000097185, Trhde, ENSMUSG00000084865, Lgr5, Ptprb, Kcnmb4, Kcnmb4os2, Cnot2,
Gm31593, Rab3ip, ENSMUSG00000112627, ENSMUSG00000112242, Frs2, Cpm, Rap1b, Dyrk2, Grip1, Irak3, Hmga2, Gm38289, Msrb3, ENSMUSG00000086522, Tbc1d30, Gm48435, Gm35696, Srgap1, Ppm1h, Mir8104, Mon2, Usp15, ENSMUSG00000099088, Gm4129, Tafa2,
Lrig3, Ctdsp2, Marchf9, B4galnt1, Slc26a10, Pip4k2c, Kif5a, Dctn2, ENSMUSG00000098057, Gm47200, Gli1, R3hdm2, Shmt2, Nxph4, Nab2, ENSMUSG00000040195, ENSMUSG00000087163, Zbtb39, Prim1, Atp5f1b, Snord59a, ENSMUSG00000111947, Gm52965, Pan2, Cnpy2,
Cs, Ankrd52, ENSMUSG00000088393, Rnf41, Erbb3, Rps26, Dgka, Dnajc14, Gdf11, Bloc1s1, Gm18755, Gm31793, Sfi1, Eif4enif1, Limk2, Morc2a, Tug1, 4921536K21Rik, Dusp18, Pes1, Mtfp1, Sec14l2, Rnf215, Tbc1d10a, Lif,
Cabp7, Nipsnap1, Rasl10a, Gas2l1, Znrf3, Gm11962, Ccdc117, Dbnl, Aebp1, Ykt6, Camk2b, Ddx56, Tmed4, Ogdh, Ccm2, Nacad, Adcy1, Hus1, Vwc2, Cobl, Vstm2a, Fbxo48, Eldr, Plek, Cnrip1,
Pno1, Dnaaf10, C1d, Meis1, Spred2, Gm12034, Aftph, Gm12043, Otx1, Gm12052, ENSMUSG00000092626, B3gnt2, Zrsr1, Xpo1, Usp34, Sanbr, Pus10, Pex13, Rel, Papolg, ENSMUSG00000084769, Bcl11a, Ccdc85a, ENSMUSG00000086725, Ccdc88a,
Prorsd1, ENSMUSG00000085165, Mtif2, Fem1al, Cimip6, ENSMUSG00000083990, Psme4, Asb3, Gpr75, Bod1, Nsg2, Rhbdf1, Sh3pxd2b, Efcab9, Fbxw11, Tlx3, Gm12116, Ranbp17, Spdl1, Fbll1, Tenm2, Ccng1, Slu7, Ccnjl, Adra1b,
Ublcp1, Ebf1, Cyfip2, Rack1, Gm25296, Trim41, Trim7, Gm16170, Mapk9, Tbc1d9b, Sqstm1, Zfp354c, Zfp879, Grm6, Zfp2, Zfp354b, Trappc2b, Sar1b, Cdkl3, Tcf7, 9530068E07Rik, Hspa4, Zcchc10, Septin8, Kif3a,
A430108G06Rik, Carinh, Slc22a5, P4ha2, Acsl6, Lyrm7, Tnip1, Anxa6, Gm2a, Glra1, Mfap3, Fam114a2, Galnt10, Sap30l, 2010001A14Rik, Cnot8, Gemin5, Gm5038, Zfp692, H2bc27, H3f4, Trim11, 2310058D17Rik, Obscn, Mrpl55,
2610507I01Rik, Snap47, Jmjd4, Zkscan17, 4933439C10Rik, Srebf1, Tom1l2, Drc3, Drg2, Llgl1, Flii, Top3a, Smcr8, Dhrs7b, Kcnj12, Gm45605, Sack1g, Akap10, Specc1, Adora2b, Zfp287, Zfp286, Pmp22, Hs3st3a1, Zkscan6,
Adprm, Sco1, Gas7, Usp43, ENSMUSG00000055134, C78197, Ntn1, Myh10, Ndel1, Ctc1, Borcs6, ENSMUSG00000072809, Vamp2, 9130213A22Rik, Kcnab3, Chd3, Cyb5d1, Naa38, Tmem88, Kdm6bos, Kdm6b, Trp53, Atp1b2, Fxr2, Tmem256,
Kctd11, Mir6924, 2810408A11Rik, Neurl4, Gps2, Eif5a, Ctdnep1, Elp5, ENSMUSG00000105100, Phf23, Dvl2, Bcl6b, Bacc1, Arrb2, Med11, Mink1, Slc25a11, Rnf167, Pfn1, Spag7, Camta2, Kif1c, Inca1, Zfp3, C1qbp,
Derl2, Mis12, Wscd1, Pitpnm3, Spns2, Ankfy1, Zzef1, Cyb5d2, Atp2a3, Camkk1, 4732414G09Rik, Haspin, Tax1bp3, Emc6, Ccdc92b, ENSMUSG00000093164, Sgsm2, Hic1, Mir212, 1700016P03Rik, Rtn4rl1, Rpa1, Smyd4, Serpinf1, Gm12336

Transcription factor: Mycn (Mycn proto-oncogene, bHLH transcription factor)
